# ERF (ETS2 repressor factor) (part 1 of 2)

Organism: Homo sapiens
Source: TFLink, small- and large-scale evidence

Targets (5801):
A1CF, A2M, AADAT, AAGAB, AAK1, AAR2, AARSD1, AASDH, AATF, ABCA3, ABCA4, ABCB4, ABCB8, ABCB9, ABCC12, ABCC3, ABCC4, ABCF2, ABCF3, ABHD10, ABHD11, ABHD13, ABHD14A, ABHD14A-ACY1, ABHD14B,
ABHD16A, ABHD17A, ABHD5, ABHD8, ABI1, ABITRAM, ABLIM1, ABLIM3, ABRAXAS2, ABT1, ABTB3, ACAA1, ACACB, ACAD10, ACAD11, ACAD8, ACADM, ACADSB, ACAT1, ACBD3, ACBD4, ACBD5, ACBD7, ACER2, ACHE,
ACIN1, ACLY, ACOT11, ACOT13, ACOT2, ACOT6, ACOT7, ACOT8, ACOX3, ACP1, ACP2, ACP3, ACSF3, ACSL3, ACSL6, ACSM1, ACSM2B, ACSM5, ACTB, ACTG1, ACTL6B, ACTN1, ACTN2, ACTN3, ACTR3,
ACTR3C, ACTR6, ACVR1, ACVR1B, ACY1, ACY3, ACYP2, ADAM10, ADAM15, ADAM17, ADAM22, ADAM28, ADAM29, ADAMTS14, ADAMTS3, ADAMTS6, ADAMTSL3, ADAMTSL4, ADAMTSL5, ADAP2, ADAR, ADAT1, ADAT2, ADCK5, ADCY1,
ADD2, ADD3, ADGRA2, ADGRA3, ADGRB3, ADGRE3, ADGRE5, ADGRG1, ADH5, ADH6, ADHFE1, ADIPOR2, ADNP, ADORA2A, ADPGK, ADPRHL1, ADPRS, ADRA1A, ADRA1D, ADRM1, ADSL, ADSS1, AEBP2, AFDN, AFF1,
AFF4, AFG2A, AFG2B, AFG3L2, AFMID, AGAP2, AGAP3, AGBL5, AGFG1, AGK, AGL, AGO2, AGO3, AGPAT5, AGT, AHCYL1, AHI1, AHSA2P, AIDA, AIFM1, AIG1, AIMP2, AIPL1, AJUBA, AK3,
AK7, AKAIN1, AKAP1, AKAP11, AKAP17A, AKAP19, AKIRIN1, AKR1A1, AKT1S1, ALAS1, ALB, ALCAM, ALDH18A1, ALDH1A2, ALDH1A3, ALDH1B1, ALDH1L1, ALDH2, ALDH3A2, ALDH3B1, ALDH3B2, ALDH5A1, ALDOA, ALDOC, ALG1,
ALG10, ALG10B, ALG12, ALG3, ALG5, ALG8, ALKBH1, ALKBH2, ALKBH3, ALKBH4, ALMS1, ALOX5, ALPK1, ALPL, ALYREF, AMBP, AMD1, AMER3, AMIGO1, AMMECR1L, AMN, AMN1, AMOTL2, AMPD3, AMZ1,
ANAPC1, ANAPC11, ANAPC15, ANAPC16, ANAPC2, ANAPC4, ANAPC5, ANGEL1, ANK3, ANKAR, ANKEF1, ANKFY1, ANKH, ANKHD1, ANKHD1-EIF4EBP3, ANKLE2, ANKMY2, ANKRA2, ANKRD1, ANKRD11, ANKRD13A, ANKRD13C, ANKRD13C-DT, ANKRD13D, ANKRD17,
ANKRD20A3P, ANKRD20A4P, ANKRD24, ANKRD31, ANKRD36, ANKRD36B, ANKRD36C, ANKRD40, ANKRD42, ANKRD49, ANKRD53, ANKRD54, ANKRD6, ANKS1A, ANKS6, ANO1, ANO10, ANO3, ANO6, ANO7, ANO8, ANP32E, ANTKMT, ANXA2, ANXA4,
AOPEP, AP1AR, AP1B1, AP1G1, AP1G2, AP1M1, AP1S1, AP2A1, AP2B1, AP2M1, AP3B1, AP3B2, AP3S1, AP3S2, AP4B1, AP4E1, AP4M1, AP5S1, APAF1, APBB1, APBB2, APEH, APH1A, API5, APLP2,
APMAP, APOA1, APOA2, APOC3, APOD, APOF, APOL2, APOL3, APOOL, APPBP2, APPL1, APPL2, APTX, AQP10, AQP5, AQP7, AQR, ARAP1, ARB2A, AREL1, ARF3, ARF4, ARFGAP1, ARFGEF2, ARFRP1,
ARG2, ARHGAP1, ARHGAP11A, ARHGAP11B, ARHGAP18, ARHGAP22, ARHGAP23, ARHGAP25, ARHGAP26, ARHGAP29, ARHGAP42, ARHGAP44, ARHGAP45, ARHGAP6, ARHGDIA, ARHGEF1, ARHGEF11, ARHGEF12, ARHGEF16, ARHGEF17, ARHGEF25, ARHGEF26, ARHGEF28, ARHGEF3, ARHGEF38,
ARHGEF39, ARHGEF7, ARID1A, ARID1B, ARID2, ARID3B, ARID4A, ARID5B, ARIH1, ARIH2, ARK2N, ARL11, ARL14EPL, ARL15, ARL4D, ARL5B, ARL6, ARL6IP4, ARL6IP5, ARL6IP6, ARL8B, ARLN, ARMC2, ARMC6, ARMC7,
ARMH1, ARPC1A, ARPC2, ARPC3, ARPC5L, ARPP19, ARRDC2, ARRDC3, ARSD, ARSG, ARSK, ART5, ARX, ASAH1, ASAH2B, ASAP1, ASAP3, ASB1, ASB3, ASB5, ASB6, ASCC1, ASCC2, ASH1L, ASIC1,
ASL, ASMTL, ASNS, ASPHD2, ASPNAT, ASPSCR1, ASTE1, ASTN2, ASXL1, ATAD1, ATAD3A, ATAD3B, ATAD5, ATE1, ATF3, ATF6, ATF7, ATF7-NPFF, ATF7IP, ATF7IP2, ATG12, ATG14, ATG16L1, ATG2A, ATG4B,
ATG4C, ATG5, ATG7, ATIC, ATL2, ATL3, ATMIN, ATN1, ATOH8, ATOSA, ATOX1, ATP10A, ATP13A1, ATP13A4, ATP2A2, ATP2B4, ATP5F1B, ATP5F1E, ATP5IF1, ATP5MC2, ATP5MF, ATP5MF-PTCD1, ATP5MJ, ATP5MK, ATP5PF,
ATP6AP1, ATP6V0A1, ATP6V0D1, ATP6V0E1, ATP6V1B2, ATP6V1C2, ATP6V1D, ATP6V1G2, ATP6V1G2-DDX39B, ATP6V1H, ATP7A, ATP7B, ATP8B1, ATP8B4, ATPSCKMT, ATR, ATRAID, ATRN, ATXN10, ATXN1L, ATXN2, ATXN2L, ATXN7L1, AUH, AUNIP,
AURKAIP1, AVPI1, AVPR1A, AXIN1, AXIN2, AZI2, B2M, B3GAT3, B3GLCT, B3GNT8, B4GALNT1, B4GALT2, B4GALT4, B4GALT7, BABAM1, BACE1, BACH2, BAHCC1, BAIAP2, BAMBI, BANF1, BANK1, BANP, BAP1, BAP18,
BARHL1, BAX, BAZ2A, BBIP1, BBLN, BBOX1, BBS1, BBS10, BBS4, BCAM, BCAP29, BCAR1, BCAR3, BCAS4, BCAT2, BCCIP, BCDIN3D, BCKDHA, BCKDHB, BCKDK, BCL10, BCL2L11, BCL2L13, BCL2L14, BCL2L2,
BCL3, BCL6B, BCL9L, BCS1L, BECN1, BEND3, BEND7, BET1L, BEX3, BHLHA15, BICD1, BICDL1, BID, BIN1, BIN3, BIRC5, BKGD, BLMH, BLOC1S1, BLOC1S2, BLOC1S4, BLOC1S6, BLTP1, BLTP2, BLZF1,
BMF, BMI1, BMP2K, BMPER, BMS1, BNIP1, BNIP3, BOD1L1, BOK, BOLA1, BORCS8, BPNT1, BRAP, BRCA1, BRCA2, BRD1, BRD2, BRD4, BRD7, BRD8, BRD9, BRF2, BRI3, BRINP3, BRIX1,
BRK1, BRME1, BRMS1, BROX, BRPF3, BRWD3, BSX, BTAF1, BTBD19, BTBD2, BTF3L4, BTG3, BUB1B, BUD13, BUD23, BUD31, BZW1, BZW2, C11orf24, C11orf52, C11orf68, C11orf98, C12orf57, C12orf60, C12orf76,
C14orf119, C14orf93, C15orf40, C16orf46, C17orf58, C17orf75, C18orf21, C18orf54, C19orf12, C19orf25, C19orf47, C19orf53, C1D, C1GALT1C1L, C1orf105, C1orf116, C1orf122, C1orf159, C1orf21, C1orf226, C1orf35, C1orf52, C1QL4, C1QTNF1, C1RL,
C1S, C22orf39, C22orf46P, C2CD3, C2CD4A, C2CD5, C2orf42, C2orf68, C2orf72, C3orf38, C3orf52, C4BPB, C4orf46, C5AR1, C5orf15, C5orf34, C5orf63, C6orf120, C6orf132, C6orf47, C6orf52, C6orf89, C7orf25, C7orf57, C8G,
C8orf33, C8orf82, C9, C9orf40, C9orf72, C9orf78, CA10, CA13, CA5A, CA8, CAAP1, CAB39, CABIN1, CACNA1B, CACNA1D, CACNA2D2, CACNA2D4, CACNG2, CACTIN, CADM1, CADPS, CALB1, CALB2, CALD1, CALM1,
CALM2, CALM3, CAMK2B, CAMK2D, CAMK2G, CAMSAP3, CANT1, CANX, CAP1, CAPN10, CAPRIN1, CAPRIN2, CAPS2, CAPZA2, CARD10, CARD14, CARD19, CARD8, CARINH, CARMIL2, CARS1, CARS2, CASD1, CASKIN2, CASP4,
CASP6, CASP8, CASP9, CASTOR3P, CASZ1, CATSPERD, CATSPERG, CBFA2T2, CBFB, CBLL1, CBLN3, CBX2, CBX8, CC2D1A, CC2D1B, CCAR1, CCAR2, CCDC102B, CCDC106, CCDC107, CCDC110, CCDC117, CCDC120, CCDC121, CCDC125,
CCDC126, CCDC136, CCDC137, CCDC142, CCDC146, CCDC149, CCDC150, CCDC157, CCDC159, CCDC174, CCDC183, CCDC192, CCDC24, CCDC25, CCDC3, CCDC34, CCDC39, CCDC57, CCDC59, CCDC66, CCDC7, CCDC71, CCDC77, CCDC78, CCDC83,
CCDC85A, CCDC86, CCDC88A, CCDC88B, CCDC88C, CCDC9, CCDC91, CCDC93, CCDC9B, CCER1, CCL20, CCNA2, CCNC, CCND1, CCND3, CCNDBP1, CCNE2, CCNG2, CCNH, CCNI, CCNJL, CCNL1, CCNQ, CCNT1, CCP110,
CCT2, CCT4, CCT5, CCT7, CCT8, CCZ1, CCZ1B, CD22, CD247, CD248, CD274, CD2BP2, CD300LG, CD320, CD37, CD46, CD59, CD80, CD8A, CDADC1, CDAN1, CDC123, CDC20, CDC23, CDC25B,
CDC25C, CDC26, CDC27, CDC37L1, CDC42BPA, CDC42SE1, CDC45, CDC6, CDC73, CDCA2, CDCA4, CDCA5, CDH1, CDH23, CDH24, CDH26, CDIP1, CDIPT, CDK11A, CDK11B, CDK12, CDK13, CDK4, CDK5R1, CDK5RAP1,
CDK9, CDKL1, CDKL3, CDKL4, CDKN1A, CDKN2C, CDKN3, CDON, CDR2, CDT1, CDYL, CEACAM1, CEACAM7, CELF1, CELF4, CELSR1, CELSR2, CENPA, CENPB, CENPC, CENPE, CENPF, CENPK, CENPL, CENPO,
CENPP, CENPQ, CENPT, CENPU, CEP112, CEP135, CEP15, CEP162, CEP164, CEP192, CEP44, CEP55, CEP68, CEP76, CEPT1, CERS1, CERS2, CERS6, CES2, CETN3, CFAP20, CFAP206, CFAP210, CFAP276, CFAP298,
CFAP298-TCP10L, CFAP410, CFAP418, CFAP52, CFAP53, CFAP54, CFAP57, CFAP61, CFAP65, CFAP68, CFAP74, CFAP90, CFAP97, CFAP99, CFL1, CFL2, CFLAR, CGB7, CGGBP1, CGN, CGRRF1, CHAF1B, CHCHD1, CHCHD2, CHCHD5,
CHCHD7, CHD1L, CHD2, CHD3, CHD4, CHD6, CHD8, CHDH, CHEK2, CHFR, CHID1, CHIT1, CHKA, CHKB, CHLSN, CHML, CHMP1B, CHMP2A, CHMP3, CHMP4C, CHMP7, CHN1, CHN2, CHORDC1, CHP1,
CHPF2, CHPT1, CHRAC1, CHRDL2, CHRNA4, CHRNA7, CHST13, CHST8, CHUK, CIAO2B, CIAO3, CIAPIN1, CIB2, CIB4, CIDEC, CIMIP2C, CIMIP5, CIMIP6, CIPC, CIRSR, CISD1, CISD3, CISH, CITED1, CITED2,
CIZ1, CKAP5, CKLF, CKLF-CMTM1, CKS2, CLASP1, CLASRP, CLCF1, CLCN3, CLCN4, CLCN5, CLDN10, CLDN14, CLDN23, CLEC16A, CLINT1, CLK2, CLK3, CLN5, CLN6, CLNS1A, CLPB, CLPP, CLPTM1L, CLTB,
CLTC, CLUH, CLUL1, CLVS1, CMBL, CMC1, CMSS1, CMTM3, CMTR1, CMTR2, CNBD2, CNEP1R1, CNOT10, CNOT12, CNOT2, CNOT4, CNPPD1, CNST, CNTD1, CNTN2, CNTNAP2, CNTNAP5, CNTRL, COA1, COA3,
COA4, COA5, COASY, COG3, COG4, COG8, COIL, COL16A1, COL19A1, COL27A1, COL4A2, COL9A3, COLEC12, COMMD1, COMMD10, COMMD2, COMMD4, COMMD5, COMMD6, COMMD7, COMMD8, COMMD9, COMT, COMTD1, COPA,
COPB1, COPB2, COPG1, COPS2, COPS4, COPS5, COPS6, COPS7A, COPS7B, COPS8, COPS9, COQ2, COQ7, COQ8A, COQ8B, COQ9, CORO6, CORO7, CORO7-PAM16, COX10, COX11, COX16, COX17, COX19, COX4I1,
COX6B1, COX6C, COX7A2, COX7C, COX8A, CP, CPAP, CPB2, CPD, CPE, CPEB3, CPEB4, CPLANE2, CPLX2, CPLX3, CPNE8, CPOX, CPQ, CPS1, CPSF1, CPSF6, CPSF7, CPT1B, CPVL, CRABP2,
CRACR2B, CRADD, CRBN, CREB3, CREB5, CREBBP, CREBRF, CREBZF, CREG1, CRELD2, CRHR1, CRIP1, CRIPT, CRIPTO, CRISP3, CRLF3, CRNKL1, CRPPA, CRTAM, CRTAP, CRTC1, CRY2, CRYM, CRYZ, CRYZL1,
CSAD, CSF1, CSK, CSKMT, CSMD2, CSMD3, CSNK1D, CSNK1E, CSNK1G1, CSNK1G3, CSNK2A1, CSNK2A2, CSNK2B, CSPP1, CSRNP2, CSRNP3, CST3, CST9, CSTF2T, CSTPP1, CTBP2, CTDSP1, CTH, CTIF, CTNNA1,
CTNNB1, CTNNBL1, CTR9, CTSA, CTSB, CTSC, CTSH, CTSL, CTSV, CTU2, CTXN2, CUEDC1, CUEDC2, CUL4A, CUL9, CUX1, CWC15, CWC22, CWC25, CWC27, CWF19L2, CXADR, CXCL12, CXCL8, CXXC1,
CYB561A3, CYB561D1, CYB561D2, CYB5B, CYB5D2, CYBC1, CYCS, CYFIP1, CYFIP2, CYGB, CYP20A1, CYP2E1, CYP4F12, CYP4V2, CYP51A1, CYP8B1, CYREN, CYRIB, CYSTM1, CYTH4, CZIB, DAAM1, DAAM2, DAB1, DAB2,
DAB2IP, DAGLA, DAPK2, DARS2, DBNL, DBP, DBR1, DBT, DCAF11, DCAF16, DCAF8, DCDC2, DCHS2, DCK, DCLRE1B, DCLRE1C, DCP1A, DCP1B, DCP2, DCPH1, DCTD, DCTN2, DCTN5, DCUN1D3, DCUN1D4,
DCUN1D5, DDB1, DDIAS, DDOST, DDX1, DDX11, DDX18, DDX19A, DDX19B, DDX21, DDX23, DDX24, DDX25, DDX27, DDX39B, DDX3X, DDX3Y, DDX46, DDX51, DDX54, DDX55, DDX56, DDX59, DEAF1, DECR2,
DEF6, DEFB132, DELE1, DENND11, DENND2B, DENND2D, DENND4B, DENND6B, DENR, DEPP1, DERA, DERL2, DESI2, DET1, DFFA, DGAT1, DGAT2, DGCR8, DGKA, DGKG, DGKI, DGKQ, DGUOK, DHDDS, DHFR2,
DHPS, DHRS1, DHRS12, DHRS7, DHTKD1, DHX16, DHX29, DHX30, DHX32, DHX33, DHX34, DHX36, DHX40, DHX57, DHX8, DIAPH1, DIAPH2, DIAPH3, DIDO1, DIMT1, DIO1, DIP2C, DIP2C-AS1, DIS3L, DIS3L2,
DISC1, DISP2, DIXDC1, DLAT, DLC1, DLG5, DLL1, DLL4, DLX1, DLX2, DMAC2L, DMAP1, DMTN, DMWD, DNA2, DNAAF19, DNAAF3, DNAAF5, DNAH11, DNAH14, DNAH5, DNAH8, DNAJA1, DNAJA2, DNAJB1,
DNAJB13, DNAJB14, DNAJB2, DNAJB4, DNAJB6, DNAJC11, DNAJC12, DNAJC14, DNAJC16, DNAJC19, DNAJC2, DNAJC21, DNAJC24, DNAJC25, DNAJC25-GNG10, DNAJC30, DNAJC5B, DNASE1, DNER, DNLZ, DNM1, DNMT1, DNMT3A, DNPEP, DNPH1,
DNTTIP1, DNTTIP2, DOC2A, DOCK4, DOCK6, DOHH, DOK4, DOLK, DOP1A, DOP1B, DOT1L, DPCD, DPH1, DPH2, DPH5, DPH7, DPM1, DPM2, DPM3, DPP3, DPP9, DPY19L1, DPY19L3, DPY19L4, DR1,
DRAM2, DRAP1, DRC12, DRC2, DRC4, DRC8, DRC9, DRD3, DRG2, DSCC1, DSE, DSG2, DST, DSTYK, DTD1, DTWD1, DTWD2, DTX3, DTX4, DUS1L, DUS2, DUS3L, DUSP6, DUSP7, DVL3,
DYM, DYNC1H1, DYNC2H1, DYNC2I1, DYNC2I2, DYNLL2, DYNLRB2, DYNLT1, DYNLT2, DYNLT2B, DYNLT3, DYRK1A, DYRK2, DYRK4, DZIP1, E2F3, E2F4, E2F6, EAF1, EBF4, EBNA1BP2, ECD, ECE2, ECEL1, ECH1,
ECHDC1, ECI1, ECI2, ECSIT, ECT2, EDAR, EDC3, EDC4, EDEM2, EDF1, EDRF1, EEA1, EEF1A1, EEF1AKMT4, EEF1AKMT4-ECE2, EEF1D, EEF2, EEFSEC, EEPD1, EFCAB13, EFCAB14, EFCAB7, EFHC1, EFHD1, EFL1,
EFNB1, EFTUD2, EGF, EGLN3, EHD1, EHF, EHHADH, EHMT1, EI24, EID2, EIF1, EIF1AD, EIF1B, EIF2AK4, EIF2B1, EIF2B3, EIF2B5, EIF2D, EIF2S1, EIF3B, EIF3D, EIF3F, EIF3G, EIF3H, EIF3I,
EIF3K, EIF3L, EIF3M, EIF4A2, EIF4A3, EIF4E2, EIF4E3, EIF4EBP2, EIF4ENIF1, EIF4G2, EIF4G3, EIF5A2, EIF5B, EIF6, EIPR1, ELAC1, ELAC2, ELAPOR1, ELAVL1, ELF3, ELFN1, ELK3, ELK4, ELL, ELMOD2,
ELN, ELOA, ELOB, ELOVL2, ELP1, ELP6, EMC1, EMC10, EMC2, EMC3, EMC4, EMC7, EMC8, EME1, EME2, EMG1, EMID1, EMILIN2, EML1, EML3, EML4, EML6, EMP2, EMX1, ENC1,
ENDOV, ENGASE, ENHO, ENKD1, ENKUR, ENO1, ENPP3, ENTPD2, ENTPD6, ENTPD8, ENTR1, EOMES, EP400, EP400P1, EPB41, EPB41L4B, EPB41L5, EPC1, EPDR1, EPG5, EPHA1, EPHA8, EPHB1, EPHB4, EPHB6,
EPHX1, EPHX2, EPM2AIP1, EPN1, EPN2, EPN3, EPRS1, EPS8, EPS8L2, EPS8L3, ERAL1, ERBB2, ERBIN, ERCC1, ERCC2, ERCC3, ERCC5, ERCC6L2, ERGIC1, ERGIC3, ERI2, ERLEC1, ERLIN1, ERLIN2, ERMARD,
ERMP1, ERO1A, ERO1B, ERP27, ERP44, ERRFI1, ERVK3-1, ESAM, ESCO1, ESCO2, ESD, ESPN, ESR1, ESR2, ESRP2, ESRRA, ESS2, ESYT1, ETAA1, ETF1, ETFA, ETFDH, ETHE1, ETNK1, ETS1,
ETS2, ETV3, ETV6, EVA1B, EVC, EVI5, EVPL, EWSR1, EXD1, EXD2, EXD3, EXO5, EXOC2, EXOC3, EXOC3L1, EXOC7, EXOG, EXOSC2, EXOSC3, EXOSC4, EXOSC5, EXOSC6, EXOSC8, EXT1, EXTL2,
EXTL3, EYA3, EZH1, F10, F12, F2, FAAH, FAAP20, FABP1, FADS2, FAF1, FAF2, FAH, FAHD2A, FAM107B, FAM110A, FAM110B, FAM114A2, FAM117B, FAM120B, FAM131A, FAM133B, FAM135A, FAM135B, FAM13A,
FAM149B1, FAM162A, FAM169A, FAM174B, FAM182B, FAM185A, FAM187A, FAM193B, FAM219B, FAM222A, FAM222B, FAM227B, FAM228B, FAM234A, FAM237A, FAM237B, FAM32A, FAM3B, FAM3C, FAM3D, FAM43A, FAM47E, FAM50B, FAM53C, FAM76A,
FAM86B1, FAM86B2, FAM8A1, FAM91A1, FAN1, FANCA, FANCC, FANCD2, FANCI, FANCL, FANK1, FARP2, FARSA, FASTKD1, FASTKD5, FAT4, FBF1, FBLL1, FBLN1, FBRS, FBXL12, FBXL15, FBXL17, FBXL18, FBXL20,
FBXL4, FBXL5, FBXL8, FBXL9P, FBXO21, FBXO22, FBXO25, FBXO28, FBXO33, FBXO34, FBXO36, FBXO38, FBXO4, FBXO42, FBXO43, FBXO45, FBXO46, FBXO8, FBXW2, FBXW5, FBXW7, FBXW8, FBXW9, FCF1, FCGRT,
FCHO2, FCHSD2, FDFT1, FDPS, FDXACB1, FDXR, FECH, FEM1B, FEN1, FER, FERMT2, FERRY3, FEV, FEZF1, FFAR2, FFAR4, FGA, FGD4, FGF18, FGF9, FGFR1, FGFR2, FGFR4, FHAD1, FIBP,
FICD, FIRRM, FIS1, FIZ1, FKBP14, FKBP1A, FKBP2, FKBP3, FKBP4, FKTN, FLAD1, FLNA, FLOT2, FLT3LG, FLT4, FLVCR2, FMC1, FMNL2, FMNL3, FMO5, FMR1, FNDC3A, FNIP2, FNTA, FOSL2,
FOXA3, FOXD1, FOXJ3, FOXK1, FOXK2, FOXN2, FOXN3, FOXO6, FOXP1, FOXRED1, FOXRED2, FPGT, FPR1, FRA10AC1, FRAT2, FRG1, FRRS1, FRS2, FRS3, FRY, FRZB, FSAF1, FSD1, FSIP1, FSIP2,
FST, FTCD, FTH1, FUBP1, FUBP3, FURIN, FUT5, FUT6, FUT8, FYN, FYRD1, FZD5, FZD9, FZR1, G2E3, G3BP2, G6PC1, G6PC3, G6PD, GAA, GABARAPL2, GABBR1, GABPA, GABPB2, GABRB3,
GABRE, GAD1, GADD45A, GADD45GIP1, GAK, GALC, GALE, GALK2, GALNS, GALNT1, GALNT10, GALNT12, GAPDH, GARIN5A, GARNL3, GARRE1, GARS1, GAS2L3, GATA5, GATAD2A, GATB, GATC, GATD3B, GATM, GBA1,
GBA2, GBX2, GCC1, GCFC2, GCLC, GCLM, GCN1, GCNT2, GDAP1, GDAP1L1, GDF1, GDF15, GDF5, GDF6, GDI1, GDI2, GDPD1, GDPD2, GEMIN2, GEMIN5, GEMIN6, GEMIN7, GEMIN8, GET1, GET4,
GFAP, GFER, GFI1, GFI1B, GFM1, GFM2, GGA2, GGACT, GGCX, GGH, GGTLC1, GHDC, GHR, GHRHR, GHRL, GID8, GIN1, GINM1, GINS1, GINS3, GIPC1, GIPC2, GIT1, GIT2, GKAP1,
GLB1L, GLB1L3, GLDC, GLI1, GLI4, GLIPR1L1, GLMN, GLOD4, GLRA1, GLRA2, GLRX5, GLT8D1, GLUL, GLYCTK, GLYR1, GMEB1, GMEB2, GMFB, GMNN, GNA11, GNA12, GNAI2, GNAI3, GNAL, GNAS,
GNAZ, GNB1, GNB2, GNB4, GNB5, GNE, GNG4, GNL1, GNL2, GNL3, GNMT, GNPAT, GNPDA1, GNPTAB, GNPTG, GOLGA1, GOLGA3, GOLGA5, GOLGA7B, GOLGA8A, GOLM1, GOLPH3, GON4L, GON7, GOPC,
GORASP2, GOSR1, GOSR2, GP2, GPAA1, GPALPP1, GPANK1, GPATCH2, GPATCH2L, GPATCH3, GPATCH4, GPBP1L1, GPCPD1, GPD2, GPHA2, GPHN, GPHRA, GPHRB, GPLD1, GPN1, GPN2, GPN3, GPNMB, GPR107, GPR137,
GPR141, GPR156, GPR157, GPR158, GPR19, GPR27, GPR35, GPR37L1, GPR6, GPRC5B, GPRC5C, GPS2, GPSM3, GPX1, GRAMD1B, GRAMD1C, GRAMD2A, GRAMD2B, GRB14, GRB2, GREB1L, GRHL1, GRHL2, GRIA2, GRIK4,
GRIN1, GRIN2A, GRINA, GRK4, GRK6, GRM1, GRM2, GRM7, GRN, GRPEL2, GSAP, GSE1, GSK3B, GSTA4, GSTCD, GSTK1, GSTM2, GSTM4, GSX1, GTF2A2, GTF2B, GTF2F2, GTF2H1, GTF2H3, GTF2I,
GTF3A, GTF3C2, GTF3C3, GTF3C5, GTF3C6, GTPBP10, GTPBP3, GTPBP4, GTPBP8, GTSE1, GUCD1, GUCY1A2, GUF1, GUSB, GYS1, H2AC11, H2AC12, H2AC25, H2AC7, H2BC11, H2BC18, H2BC26, H2BC5, H3-3A, H3C1,
H4C1, H6PD, HABP2, HAGH, HAGHL, HAL, HARS1, HARS2, HAS3, HAUS5, HAUS6, HAUS8, HBP1, HBS1L, HCFC1, HCFC1R1, HDAC11, HDAC2, HDAC3, HDAC4, HDAC7, HDGF, HEATR1, HEATR6, HEBP1,
HECTD1, HECTD2, HECW1, HEG1, HELB, HELQ, HEMK1, HEMK2, HENMT1, HERC3, HERC5, HES6, HEXA, HEXB, HEXD, HFM1, HHATL, HIBCH, HIC1, HID1, HIF1AN, HIGD2B, HIKESHI, HINFP, HINT1,
HINT3, HIP1, HIRA, HIRIP3, HK1, HLA-DMA, HLA-DMB, HLA-DOB, HLTF, HM13, HMCES, HMGA1, HMGB1, HMGCL, HMGN1, HMGN3, HMGN4, HMGXB3, HMOX1, HMOX2, HNF1A, HNF4A, HNRNPA0, HNRNPAB, HNRNPF,
HNRNPH1, HNRNPL, HNRNPLL, HNRNPU, HNRNPUL1, HOMER2, HOOK2, HOPX, HOXA11, HOXA5, HOXA7, HOXB13, HOXC10, HP1BP3, HPCAL1, HPF1, HPN, HPS5, HPS6, HRC, HRH3, HRK, HROB, HS1BP3, HS3ST2,
HS3ST3B1, HSBP1, HSCB, HSD11B1L, HSD11B2, HSD17B11, HSD17B12, HSD17B14, HSD17B4, HSD17B6, HSD17B8, HSF2BP, HSPA1A, HSPA1B, HSPA2, HSPA6, HSPA8, HSPA9, HSPB9, HSPBP1, HSPD1, HSPE1, HSPE1-MOB4, HSPG2, HSPH1,
HTATIP2, HTD2, HTR1A, HTR5A, HUS1, HYAL2, HYCC1, HYCC2, IAH1, IARS1, IBA57, IBTK, ICAM3, ICE2, ID2, ID3, IDE, IDH3A, IDH3B, IDH3G, IDUA, IER2, IER3IP1, IER5, IFI27L1,
IFT122, IFT20, IFT38, IFT52, IFT56, IFT57, IFT88, IGF1R, IGF2BP2, IGF2BP3, IGF2R, IGFL4, IGHMBP2, IGKV6D-41, IGLV6-57, IGSF10, IGSF23, IK, IKBKB, IKBKG, IKZF3, IKZF4, IKZF5, IL10RA, IL10RB,
IL11RA, IL12A, IL17D, IL17RB, IL17RC, IL17RD, IL18R1, IL1B, IL1R1, IL23A, IL40, IL5, IL6R, ILDR1, ILKAP, IMMT, IMP4, IMPA1, IMPACT, INAVA, ING1, ING4, ING5, INHBE, INIP,
INO80B, INO80B-WBP1, INO80C, INO80E, INPP4A, INPP4B, INPP5A, INPP5F, INPP5K, INSL6, INTS1, INTS10, INTS12, INTS14, INTS15, INTS3, INTS4, INTS5, INTS7, INVS, IP6K2, IPMK, IPO11, IPO13, IPO4,
IPO5, IPO7, IPO8, IPO9, IPPK, IQANK1, IQCE, IQCH, IQGAP2, IQGAP3, IQSEC1, IQUB, IRAK1, IRF2, IRF2BP1, IRF5, IRGQ, IRS2, ISCA1, ISG15, ISG20L2, ISLR2, ISM1, IST1, ISX,
ISY1, ITFG2, ITGA1, ITGA3, ITGA7, ITGA9, ITGAE, ITGB1, ITGB3BP, ITGB5, ITM2C, ITPA, ITPR1, ITPR3, ITPRID1, ITPRIPL2, IVL, IZUMO4, JADE1, JAGN1, JAK3, JMJD4, JOSD1, JOSD2, JRK,
JUNB, JUND, KALRN, KANK1, KANSL1L, KANSL3, KARS1, KAT2A, KAT5, KAT6A, KAT8, KATNA1, KATNAL1, KBTBD2, KBTBD4, KBTBD6, KCMF1, KCNA1, KCNAB2, KCNB1, KCNC1, KCNH1, KCNH6, KCNIP2, KCNJ16,
KCNK10, KCNK12, KCNK13, KCNMA1, KCNQ2, KCNQ4, KCNS2, KCNT1, KCTD10, KCTD13, KCTD15, KCTD16, KCTD18, KCTD3, KCTD5, KDELR1, KDF1, KDM1A, KDM2A, KDM3A, KDM3B, KDM4A, KDM4B, KDM4C, KDM4D,
KDM5A, KDM5B, KDM6B, KDM7A, KHDC1, KHDC4, KHDRBS1, KHK, KHNYN, KIAA0232, KIAA0319, KIAA0513, KIAA0586, KIAA0825, KIAA1217, KIAA1586, KIAA1671, KIAA1958, KIF12, KIF14, KIF16B, KIF18A, KIF20A, KIF22, KIF26B,
KIF2A, KIF2C, KIF3B, KIF4A, KIF5C, KIF9, KIFAP3, KITLG, KIZ, KLB, KLC1, KLC4, KLF10, KLF11, KLF13, KLF16, KLF2, KLF3, KLF6, KLHDC10, KLHDC2, KLHDC3, KLHDC8A, KLHL12, KLHL17,
KLHL18, KLHL20, KLHL22, KLHL23, KLHL26, KLHL27, KLHL28, KLHL35, KLHL38, KLHL42, KLHL5, KLHL7, KLHL9, KLKB1, KLLN, KLRG1, KMT2A, KMT2B, KMT2C, KMT2E, KMT5A, KMT5B, KNL1, KNSTRN, KNTC1,
KPNA4, KPNB1, KPTN, KRABD3, KRAS, KRR1, KRT18, KRT2, KRT4, KRT7, KRT8, KRTAP3-1, KRTAP3-3, KRTAP9-6, KRTCAP3, KRTDAP, KSR1, KTI12, KYAT1, KYNU, L3MBTL1, LACC1, LACTB, LACTB2, LACTBL1,
LAD1, LAMB1, LAMB2, LAMP1, LAMTOR1, LAMTOR3, LAMTOR5, LANCL1, LAPTM4A, LARGE1, LARP1, LARP1B, LARP4, LARP4B, LAS1L, LAT2, LATS1, LATS2, LBHD1, LBHD2, LBX1, LCE1E, LCMT1, LCP1, LCP2,
LDHA, LEMD3, LENG8, LEPR, LEPROT, LETM1, LETMD1, LFNG, LGALS1, LGALS8, LGMN, LGR4, LHFPL4, LHPP, LHX3, LHX6, LIAT1, LIG3, LIG4, LIM2, LIMA1, LIMCH1, LIMD2, LIMK2, LIN28B,
LIN54, LIN7B, LIN7C, LIPT1, LIPT2, LLGL2, LLPH, LMAN1L, LMAN2, LMBRD2, LMCD1, LMF1, LMF2, LMNA, LMNTD2, LMTK2, LNPK, LOC102724159, LOC730098, LONP1, LONP2, LOX, LOXL4, LPAR1, LPAR6,
LPCAT2, LPGAT1, LPIN2, LRCH3, LRFN2, LRIG1, LRP10, LRP4, LRP6, LRPAP1, LRPPRC, LRRC20, LRRC26, LRRC27, LRRC28, LRRC36, LRRC37A3, LRRC37B, LRRC40, LRRC41, LRRC46, LRRC47, LRRC49, LRRC59, LRRC61,
LRRC63, LRRC71, LRRC75B, LRRC8A, LRRC8C, LRRC8D, LRRD1, LRRIQ3, LRRN2, LRSAM1, LRTOMT, LRWD1, LSAMP, LSG1, LSM11, LSM5, LSR, LTA4H, LTAP1, LTBP1, LTBP2, LTBP3, LTBP4, LTBR, LTN1,
LTO1, LTV1, LUC7L, LUC7L2, LUZP1, LYAR, LYNX1, LYPD5, LYPLA2, LYRM1, LYRM7, LYRM9, LYSET, LYSMD1, LYZ, LZIC, LZTFL1, LZTR1, M6PR, MAB21L3, MACIR, MACROD2, MACROH2A1, MAD2L1BP, MAD2L2,
MADCAM1, MAF1, MAFB, MAGEF1, MAGEH1, MAGIX, MAGOH, MAGOHB, MAIP1, MAJIN, MAK, MALL, MAML3, MAN1A2, MAN2A2, MAN2C1, MANBA, MANBAL, MANEAL, MANF, MANSC1, MAP2, MAP2K1, MAP2K2, MAP2K3,
MAP2K4, MAP2K5, MAP2K6, MAP3K11, MAP3K13, MAP3K7, MAP3K8, MAP4, MAP4K1, MAP4K4, MAPK1, MAPK11, MAPK13, MAPK1IP1L, MAPK3, MAPK6, MAPK8, MAPK8IP1, MAPK8IP2, MAPK8IP3, MAPK9, MAPKAP1, MAPKAPK3, MAPKAPK5, MAPKBP1,
MAPT, MARCHF10, MARCHF4, MARCHF5, MARCHF6, MARCHF8, MARCOL, MARK2, MARK3, MARK4, MARS1, MARS2, MARVELD1, MARVELD2, MASP2, MAST1, MASTL, MAT1A, MAT2A, MATK, MATN1, MAVS, MAZ, MBD3, MBD3L1,
MBD5, MBLAC1, MBTD1, MBTPS1, MBTPS2, MCAT, MCCC1, MCEE, MCF2L, MCFD2, MCM3, MCM3AP, MCM4, MCM5, MCM7, MCM8, MCMBP, MCMDC2, MCOLN1, MCPH1, MCRIP1, MCRIP2, MCRS1, MCU, MDFI,
MDH2, MDM4, MDN1, MEAF6, MECR, MED1, MED10, MED11, MED12L, MED13, MED15, MED17, MED18, MED21, MED22, MED23, MED24, MED26, MED27, MED30, MED4, MED6, MED8, MEF2A, MEF2B,
MEIS1, MEMO1, MERTK, MESP1, MEST, MET, METAP1, METAP1D, METTL14, METTL15, METTL16, METTL17, METTL18, METTL25, METTL25B, METTL26, METTL27, METTL2A, METTL2B, METTL3, METTL6, MEX3C, MEX3D, MFAP3, MFAP3L,
MFF, MFN1, MFSD1, MFSD11, MFSD2A, MFSD6, MGAT1, MGAT4B, MGAT4C, MGAT5, MGAT5B, MGP, MGRN1, MIA3, MIB1, MICAL2, MICAL3, MICB, MICOS13, MICU2, MID1IP1, MIDEAS, MIDN, MIGA1, MIMS1,
MINDY2, MINDY3, MINDY4, MINPP1, MIPEP, MIPOL1, MIS12, MIS18A, MISFA, MISO1, MITD1, MIX23, MKKS, MKLN1, MKNK1, MKRN2, MKS1, MLEC, MLH1, MLLT1, MLLT3, MLLT6, MLST8, MLX, MLXIPL,
MLYCD, MMADHC, MMP17, MMP26, MMS19, MMUT, MNAT1, MND1, MNT, MOB1B, MOB3A, MOB3B, MOB4, MOCOS, MOCS1, MOCS3, MOGAT1, MOGAT2, MOGS, MON1B, MORC3, MORN1, MORN2, MOV10, MPDU1,
MPHOSPH10, MPHOSPH6, MPHOSPH9, MPIG6B, MPLKIP, MPPED1, MPRIP, MPV17L, MPZL3, MRAS, MRE11, MRFAP1, MRM2, MRM3, MRO, MRPL1, MRPL10, MRPL11, MRPL13, MRPL16, MRPL17, MRPL18, MRPL19, MRPL2, MRPL20,
MRPL21, MRPL24, MRPL27, MRPL28, MRPL3, MRPL30, MRPL34, MRPL35, MRPL38, MRPL39, MRPL4, MRPL40, MRPL43, MRPL44, MRPL45, MRPL46, MRPL47, MRPL48, MRPL50, MRPL51, MRPL52, MRPL53, MRPL57, MRPL58, MRPL9,
MRPS11, MRPS14, MRPS15, MRPS16, MRPS17, MRPS18A, MRPS18C, MRPS2, MRPS21, MRPS22, MRPS25, MRPS27, MRPS31, MRPS33, MRPS34, MRPS6, MRRF, MRTFB, MRTO4, MS4A12, MSANTD2, MSANTD3, MSH6, MSL1, MSL2,
MSMP, MSRB2, MST1, MSTO1, MT1X, MTA1, MTA2, MTAP, MTBP, MTDH, MTERF1, MTERF3, MTERF4, MTF1, MTF2, MTFR2, MTG1, MTG2, MTHFD1L, MTHFD2, MTHFS, MTHFSD, MTIF2, MTLN, MTM1,
MTMR10, MTMR11, MTMR12, MTMR14, MTMR2, MTMR9, MTO1, MTOR, MTPN, MTREX, MTRF1, MTRF1L, MTRR, MTTP, MTX1, MTX2, MTX3, MUC12, MUL1, MUS81, MVB12A, MX2, MXD1, MXD4, MXI1
